positive regulation of microglial cell mediated cytotoxicity
Mus musculus, Gene Ontology annotations

Any process that activates or increases the frequency, rate or extent of microglial cell mediated cytotoxicity.

Identifier: GO:1904151
Synonyms: up regulation of microglial cell mediated cytotoxicity; up-regulation of microglial cell mediated cytotoxicity; upregulation of microglial cell mediated cytotoxicity
Parent terms: is a positive regulation of leukocyte mediated cytotoxicity; is a positive regulation of myeloid leukocyte mediated immunity; is a regulation of microglial cell mediated cytotoxicity
Regulates: positively regulates microglial cell mediated cytotoxicity
Aspect: biological process
Evidence codes: IBA biological aspect of ancestor; IDA direct assay; IMP mutant phenotype

Genes annotated directly (4):
- Itgam (integrin alpha M): involved in, IMP PMID:18685038
- Spi1 (Spi-1 proto-oncogene): involved in, IMP (happens during cellular response to molecule of fungal origin) PMID:28628103
- Stap1 (signal transducing adaptor family member 1): involved in, IDA PMID:19100238
- Tyrobp (TYRO protein tyrosine kinase binding protein): involved in, IMP PMID:18685038; IBA
